RAX (retina and anterior neural fold homeobox)
Homo sapiens, ChEA3, ARCHS4 co-expression library

Content: the 300 genes whose expression follows the factor's most closely across public RNA-seq samples

Co-expressed genes (300):
VSX2, SFRP2, RORB, CIMIP2A, NABP1, RCVRN, GNB3, NRL, SOX2, OTX2, AIPL1, PRTG, SALL2, SH2D7, DRD4, YIPF2, SIX6, SLC1A7, CDHR1, GREB1L, PDC, IGDCC3, SOX1, ABCA4, PAX6,
SOX21, LCMT2, PDE6H, PABPN1, NEUROD4, METRN, ILDR2, GLI3, TSPAN18, TMSB15A, SKIDA1, KCNV2, TMEM200B, PCBP4, MEX3A, TAFA5, IMPG1, FEZF1, GNAT1, IMPG2, PRPH2, RPS19, CRX, OTX1, RPL17,
ROM1, RP1, LGR4, CBX2, RPL13, CENPV, LRIT1, RCOR2, CRB2, TULP1, RPS15A, IGF2BP1, RHO, DMRTA1, RPS15AP38, DENND1A, GRK1, GUCA1A, OR4A4P, SDK2, PTPN13, PDE6G, CECR2, ZNF219, SALL4,
ARR3, DLK1, SAG, EFS, EIF3CL, DTX4, RPLP0P2, OPN1LW, GUCA1B, ZNF608, EFNA5, FZD2, POU3F1, SFRP1, RBP3, LRP2, GDF11, SOX12, PKDCC, FEZF2, RPL36AP43, RPL17P20, EMC6, TPM1, ARID3A,
ANO2, GATC, LHX5, TLE4, EIF5AL1, FZD8, TTYH1, IGF2BP2, ATP6V1C2, LHX2, RAX2, TPBG, LIN28A, FAM171A2, ATOH7, HNRNPA1, LSM4, RPL37A, MDK, CDH2, HES5, NACA4P, NSUN5P2, EGFLAM, FGFR1,
ARL3, NAV1, RGMA, PIMREG, WASF3, ZNF618, ECI1, FBN3, RPSAP55, SP8, RXRG, USH2A, UBE2R2, NPVF, OPN1MW2, ADGRL2, PATZ1, RDH12, PDE6A, DEGS2, CHD7, RPL36A, HES4, SAMD7, SIGLEC20P,
SMARCA4, CNGB1, CACNA1F, EPHB2, MTCO3P18, H3-3A, SMO, ARMCX2, RPS15AP27, MAK, UNC119, COL26A1, BRICD5, ANKRD33B, TYRO3, TRIM71, POU2F1, SOX3, SORCS2, FZD5, UBE2D2, OR2J3, ARVCF, ADGRL1, ZNF579,
ELFN1, DALRD3, TAS2R8, MIDN, CLPSL2, DHFR, ZNF521, CACNG7, SIX5, AGAP1, CCNK, CCDC34, PSIP1, ZNF503, SMARCC1, RPL17P25, TBCAP1, RPL26, ZIC5, LIX1, FZD3, GRIN3B, DYNLL2, MTND3P25, RPS15AP11,
RPL37P6, ARHGEF40, RPL36AP39, GNGT1, TMEM221, NR6A1, PLEKHG4B, RPS10, MACROH2A2, PDZD7, COL4A6, ZNF48, RPS23, WNT5B, ZIC2, RPSAP61, ADAMTS7, CAMSAP1, BCORL1, RND2, TSPAN11, TOX3, PDE6B, RPSA, ABCG4,
LRIT2, MAB21L1, FIGN, SNRPF, CPLX4, ISYNA1, RPL41, CATSPERH, RGS9BP, HNRNPD, ACVR2B, NDUFV3, MIR1915HG, NFATC4, EME1, RNF122, KPNB1, EPHA4, ACTN4P1, CTNNBIP1, CDH20, LIN28B, PPT2-EGFL8, RHBDL3, YWHAE,
TM7SF2, RCN2, BEND3, TPGS2, MXD3, PCGF2, GLI2, RPL6, RD3, NSD2, COL8A1, RAD9A, DPYSL5, RPS7P8, NUAK2, DIPK1C, ROR2, CHRNA3, LSMEM2, SLC4A1APP2, DACH1, NPM1P40, TEAD2, CNNM2, GUCA1C,
USP17L21, ZSCAN18, FOXG1, LENG9, STON1, NIPSNAP1, PAGR1, HNRNPA1P40, SALL1, SETD6, RLBP1, USP17L12, SLC6A8, RPL17P37, HSPA4, EML1, GJC1, TCF3, ANKRD33, PTPRS, FRZB, SSBP3, RPS16P9, ODC1, TXNL4A
